Organism: Homo sapiens
Source: ChEA3 tissue library, adipose
Content: genes co-expressed with the factor in samples of this tissue

Co-expressed genes (300):
ASXL2, LATS1, MED13, ASH1L, UBR5, RALGAPA1, NIPBL, FRYL, APC, BRAF, USF3, MED13L, CEP350, TLK2, UBN2, KDM5A, NF1, VCPIP1, XRN1, CHD9, ZNF292, ARHGAP5, SSH2, HELZ, HERC1,
RANBP2, FGD4, BRWD3, LYST, PPIP5K2, SHPRH, UTRN, ARFGEF1, PHC3, AGO3, KIF1B, BDP1, BLTP1, CRYBG3, CLASP2, DICER1, VPS13C, UBR2, SETX, PHF3, ALMS1, USP34, RABGAP1L, ZEB2, TRIP12,
PCM1, WDFY3, CHD6, DMXL1, TUT4, JMJD1C, TRAF6, ICE1, CBL, MACF1, HIPK3, KMT2A, KMT2C, ARID2, GOLGB1, NPAT, CPLANE1, VPS13D, SPG11, ZNF451, USP9X, MYCBP2, ATAD2B, NCOA1, DENND4C,
QSER1, ERCC6L2, CENPC, BOD1L1, ZNF236, DDHD1, TRPM7, TOGARAM1, RAPGEF6, ZBTB37, SMG1, FRS2, MKLN1, INO80D, ZNF141, MAML2, BRWD1, ZNF264, LRP6, DDX6, DIP2B, ATG2B, AHCTF1, LPP, RP11-274B21.1,
AKAP11, BPTF, ELF2, ELK4, DGKH, TNKS, AVL9, MBD5, ZNF148, ZNF644, SON, CREBRF, BAZ2B, RLF, ZBED6, ZZEF1, ZNF471, ZC3H12C, HOOK3, PLEKHA5, BTBD7, BIRC6, RIF1, PLD1, NRIP1,
ZNF81, ZNF407, CLOCK, GAB1, TPR, KAT6A, ANKRD17, GPATCH2L, RNF213, JAK2, CDC42BPA, KIDINS220, PIKFYVE, VPS13A, ZNF280D, SPAG9, MLH3, NSD3, ZNF708, ZNF207, KIAA0825, VPS13B, KANSL1L, POU2F1, CC2D2A,
PRDM5, ATF7IP, AKAP9, HUWE1, FNDC3B, PIAS1, PLEKHM3, RBMS3, ZNF800, DST, MCM9, KIF13A, BMP2K, ABCA6, CLASP1, AFF4, SCAF8, ZNF430, SLK, STAG1, N4BP2, TBC1D5, CDK12, PIK3C2A, ZNF621,
VPS8, RORA, MDM4, ATM, ARHGEF12, WNK1, UBR3, BRD10, NBEAL1, HECTD1, SCAF11, ZNF638, CNOT1, GIGYF2, FBXL20, ESYT2, CAPS2, SETD5, EP300, SBF2, ATXN1, MYO5A, FMO5, BMPR2, SCAI,
NBPF19, TTC21B, ZFC3H1, NIN, ECPAS, SLFN12L, SOX5, SPATA6, EXOC6B, MPV17L, NRDE2, CFLAR, RALGAPB, ARHGAP26, SCAPER, CCSER2, ZNF587, PCNX1, GAPVD1, SBNO1, SYNE2, KAT6B, BMPR1A, THADA, CCDC171,
RAB11FIP1P1, ZDBF2, AGO1, AAK1, PUS7L, SYNRG, ALPK1, POU5F2, ZNF106, ZNF808, ZFYVE26, ARID1B, SP1, SEC24B, RB1CC1, MAP3K2, TET2, CBX5, ZNF91, NR2C2, SYNE3, MDN1, DZIP3, NFAT5, KDM3B,
ZMYM2, TFDP2, MAN1A2, TRIP11, CNTRL, ZNF347, ZNF609, PRR14L, SSBP2, ATXN7, TIGD1, TRDMT1, RELCH, TMED8, FBXL2, RAB3GAP2, FNIP1, RBM12B, JMY, ZBTB44, ZNF737, B4GALNT2, CAMSAP2, DIAPH2, TMOD2,
PHF20L1, MGA, RP1-76C18.1, ARHGAP21, KDM4C, FCRL5, ZBTB10, APLF, ZNF507, KANSL1, OTULIN, PCF11, PHACTR2, CSPP1, SMAD2, DIP2A, PLCB1, PUM1, KDM6A, CYB5R4, PIK3CG, ZNF484, ZNF780A, SLC30A4, ERVW-1

Transcription factor: NCOA2 (nuclear receptor coactivator 2)
